Organism: Mus musculus
Source: MSigDB 2026.2.Mm, GO biological process

Members (147):
Tmprss2, Ddb1, Cnot7, Oas1d, Zc3hav1, Clec4g, Rab7, Cd209c, Tbc1d20, Top2b, Csprs, Ppia, Oas1h, Dicer1, Rsf1, Trim15, Mir24-2, Vps4a, Crebbp, Trim28, Eif2ak2, Oas1a, Oasl1, Tyro3, Trim21,
Furin, Ltf, Isg15, Cd4, Ifih1, Larp7, Trim6, Inpp5k, Vapb, Rsad2, Larp1, Isg20, Ifnl3, Aicda, Adar, Trim62, Mir93, Fkbp6, Tmem39a, Ifitm1, Cd209e, Sp100, Mir24-1, Mbl2, Ilf3,
Ifitm7, Hmga2, Srpk2, Nr5a2, Kpna6, Hmgb1, Lamp3, Mdfic, P4hb, Mavs, Ift80, Stau1, Ifi207, Oas3, Axl, Top2a, Tsg101, Hacd3, Lgals1, Setdb1, Ptx3, Ifitm3, Prox1, Trim25, Ifitm2,
Slpi, Ddx3x, Oasl2, Ark2n, Ppid, Bst2, Csnk2b, Hs3st5, Apcs, Dhx9, Zfp36, Tmem250, Oas1f, Mir378a, N4bp1, Vps37b, Trim38, Srpk1, Ppie, Ddx5, Oas1e, Apobec3, Nectin2, Adarb1, Dynlt1b,
Trim32, Map3k1, Stom, Trim13, Cd74, Ch25h, Hexim1, Trim27, Pde12, Ccl5, Shfl, Mid2, Notch1, Ifitm6, Ppih, Trim14, Plscr1, Zfp809, Trim31, Oas1c, Znfx1, Banf1, Tarbp2, Gm11772, Pfn1,
Oas2, Fmr1, Tmprss4, Smpd1, Rad23a, Ifnb1, Bsg, Cxcr4, Trim11, Stat1, Atg12, Bcl2, Pkn2, Fam111a, Gbp7, Acp2, Cd209a, Atg5, Kpna2, Tnf, Ifit1, Rnasel

Set: GOBP_REGULATION_OF_VIRAL_PROCESS
regulation of viral process
Exact source: GO:0050792
